# ophthalmopathy

Organism: Homo sapiens
Source: Harmonizome dataset GeneRIF Biological Term Annotations
Set type: biological term
Association: gene-biological term associations from literature-supported statements describing functions of genes
Measurement: association by literature curation

Genes (48):
- NR3C1 (nuclear receptor subfamily 3 group C member 1)
- TLR9 (toll like receptor 9)
- IL6 (interleukin 6)
- MIR155 (microRNA 155)
- CD86 (CD86 molecule)
- PPARG (peroxisome proliferator activated receptor gamma)
- IL1A (interleukin 1 alpha)
- IL7 (interleukin 7)
- SSTR2 (somatostatin receptor 2)
- SSTR5 (somatostatin receptor 5)
- CTLA4 (cytotoxic T-lymphocyte associated protein 4)
- IL1RN (interleukin 1 receptor antagonist)
- CCR1 (C-C motif chemokine receptor 1)
- ICAM1 (intercellular adhesion molecule 1)
- NGF (nerve growth factor)
- CD80 (CD80 molecule)
- HAS2 (hyaluronan synthase 2)
- IL1R1 (interleukin 1 receptor type 1)
- SFRP1 (secreted frizzled related protein 1)
- SSTR1 (somatostatin receptor 1)
- IL23R (interleukin 23 receptor)
- CD40LG (CD40 ligand)
- THY1 (Thy-1 cell surface antigen)
- IL4 (interleukin 4)
- SSTR4 (somatostatin receptor 4)
- TPO (thyroid peroxidase)
- IL1B (interleukin 1 beta)
- PTGS2 (prostaglandin-endoperoxide synthase 2)
- CLTC (clathrin heavy chain)
- TG (thyroglobulin)
- IGF1R (insulin like growth factor 1 receptor)
- ZFP36 (ZFP36 zinc finger CCCH-type)
- SSTR3 (somatostatin receptor 3)
- IL16 (interleukin 16)
- TGFB1 (transforming growth factor beta 1)
- CD40 (CD40 molecule)
- IL17A (interleukin 17A)
- IL21 (interleukin 21)
- IRF5 (interferon regulatory factor 5)
- UACA (uveal autoantigen with coiled-coil domains and ankyrin repeats)
- TSHR (thyroid stimulating hormone receptor)
- MIR146A (microRNA 146a)
- IL10 (interleukin 10)
- CASQ2 (calsequestrin 2)
- IL13 (interleukin 13)
- CCN1 (cellular communication network factor 1)
- SCD (stearoyl-CoA desaturase)
- PTPN12 (protein tyrosine phosphatase non-receptor type 12)
